Organism: Macaca mulatta
Source: Gene Ontology annotations
Aspect: biological process
Evidence codes: IEA electronic annotation

Genes annotated directly (3):
- CD209 (CD209 molecule): involved in, IEA
- HSP90AB1 (heat shock protein 90 alpha family class B member 1): involved in, IEA
- CD209L2 (C-type lectin CD209L2): involved in, IEA

Further genes annotated to more specific terms (6):
ACE2 GAS6 ICAM1 LRRC15 NECTIN2 TMPRSS2

GO term: virion attachment to host cell
The process by which a virion protein binds to molecules on the host cellular surface or host cell surface projection.
Identifier: GO:0019062
Synonyms: viral absorption
Parent terms: is a adhesion of symbiont to host cell; part of viral life cycle
Child terms with annotated genes: receptor-mediated virion attachment to host cell (5); coreceptor-mediated virion attachment to host cell (1)
